Phenotype: External tibial torsion
Species: Homo sapiens
Database: Human Phenotype Ontology gene annotations
Description: External twisting of the tibia resulting in the toes of each foot pointing outward (outtoeing) .
Identifier: HP:0034373
Synonyms: External tibial rotation
Parent terms: is a Tibial torsion

Genes with this phenotype in their diseases (2):
- TAF4 (TATA-box binding protein associated factor 4): intellectual developmental disorder, autosomal dominant 73 (OMIM:620450, 1/1)
- TTI1 (TELO2 interacting protein 1): neurodevelopmental disorder with microcephaly and movement abnormalities (OMIM:620445, 1/10)
